Organism: Homo sapiens
Source: Harmonizome dataset GeneRIF Biological Term Annotations
Set type: biological term
Association: gene-biological term associations from literature-supported statements describing functions of genes
Measurement: association by literature curation

Genes (63):
- ADCY1 (adenylate cyclase 1)
- ATP5F1B (ATP synthase F1 subunit beta)
- BDNF (brain derived neurotrophic factor)
- CAMP (cathelicidin antimicrobial peptide)
- CASP2 (caspase 2)
- CREB1 (cAMP responsive element binding protein 1)
- CREBBP (CREB binding lysine acetyltransferase)
- CREM (cAMP responsive element modulator)
- CRTC2 (CREB regulated transcription coactivator 2)
- CRTC3 (CREB regulated transcription coactivator 3)
- CTSB (cathepsin B)
- CYP27B1 (cytochrome P450 family 27 subfamily B member 1)
- CYP2C9 (cytochrome P450 family 2 subfamily C member 9)
- DTD1 (D-aminoacyl-tRNA deacylase 1)
- ELAVL1 (ELAV like RNA binding protein 1)
- ELK1 (ETS transcription factor ELK1)
- EP300 (EP300 lysine acetyltransferase)
- ESR1 (estrogen receptor 1)
- FASN (fatty acid synthase)
- FLNA (filamin A)
- FOSL1 (FOS like 1, AP-1 transcription factor subunit)
- FUBP1 (far upstream element binding protein 1)
- GABRA1 (gamma-aminobutyric acid type A receptor subunit alpha1)
- GH1 (growth hormone 1)
- GPR4 (G protein-coupled receptor 4)
- GSK3B (glycogen synthase kinase 3 beta)
- HAMP (hepcidin antimicrobial peptide)
- HMGCR (3-hydroxy-3-methylglutaryl-CoA reductase)
- HNRNPD (heterogeneous nuclear ribonucleoprotein D)
- IL17F (interleukin 17F)
- INSIG1 (insulin induced gene 1)
- JUN (Jun proto-oncogene, AP-1 transcription factor subunit)
- KAT2B (lysine acetyltransferase 2B)
- MBTPS1 (membrane bound transcription factor peptidase, site 1)
- MITF (melanocyte inducing transcription factor)
- MLXIPL (MLX interacting protein like)
- MYLIP (myosin regulatory light chain interacting protein)
- NCOA2 (nuclear receptor coactivator 2)
- NFKB2 (nuclear factor kappa B subunit 2)
- NR1I2 (nuclear receptor subfamily 1 group I member 2)
- NR4A3 (nuclear receptor subfamily 4 group A member 3)
- NTN1 (netrin 1)
- PAK1 (p21 (RAC1) activated kinase 1)
- PBX1 (PBX homeobox 1)
- PPARG (peroxisome proliferator activated receptor gamma)
- PRSS8 (serine protease 8)
- PSEN1 (presenilin 1)
- PSEN2 (presenilin 2)
- PTEN (phosphatase and tensin homolog)
- RHOA (ras homolog family member A)
- SMYD2 (SET and MYND domain containing 2)
- SREBF1 (sterol regulatory element binding transcription factor 1)
- SREBF2 (sterol regulatory element binding transcription factor 2)
- STAT3 (signal transducer and activator of transcription 3)
- SUMO1 (small ubiquitin like modifier 1)
- TGFB1 (transforming growth factor beta 1)
- TGM2 (transglutaminase 2)
- TIAL1 (TIA1 cytotoxic granule associated RNA binding protein like 1)
- TNF (tumor necrosis factor)
- TNFRSF11B (TNF receptor superfamily member 11b)
- TXNIP (thioredoxin interacting protein)
- YAP1 (Yes1 associated transcriptional regulator)
- ZNF268 (zinc finger protein 268)

Gene set: elementbinding
